Disease: renal cell carcinoma
Species: Homo sapiens
Database: Rat Genome Database disease ontology annotations
Description: A renal carcinoma that has material basis in the lining of the proximal convoluted renal tubule of the kidney.
Identifier: DOID:4450
Synonyms: adenocarcinoma of kidney; chromophil renal cell carcinoma; Grawitz tumor; hypernephroid carcinoma; hypernephroid carcinomas; hypernephroma
Parent terms: is a adenocarcinoma; is a renal carcinoma
Child terms with annotated genes: childhood kidney cell carcinoma (1); hereditary renal cell carcinoma (5130); papillary renal cell carcinoma (8); clear cell renal cell carcinoma (2549); chromophobe renal cell carcinoma (2); Renal Cell Carcinoma, Xp11-Associated (1); Renal Cell Carcinoma 1 (1)
Further genes annotated only to more specific terms: 6394
Evidence codes: EXP inferred from experiment; IAGP association of genotype and phenotype; IDA direct assay; IEA electronic annotation; IEP expression pattern; IMP mutant phenotype; ISO sequence orthology; ISS sequence or structural similarity; TAS traceable author statement

Genes annotated directly (312):
- ATP5MC2 (ATP synthase membrane subunit c locus 2): IDA PMID:21132003
- HSPD1: EXP from CTD PMID:15108329
- KRT7: EXP from CTD PMID:15108329
- NF2: EXP from CTD PMID:25401301; ISO PMID:19487675; ISS from MouseDO
- PTGS2: EXP from CTD PMID:12664575; ISO PMID:12708469 | disease progression, IEP PMID:17899436
- PAK1: EXP from CTD PMID:17621631; IEP PMID:17621631; IMP PMID:17621631
- PIDD1: EXP from CTD PMID:20208132
- DAPK1 (death associated protein kinase 1): EXP from CTD PMID:17133271
- AMACR: IEP PMID:14707866
- AGTR2: disease progression, IEP PMID:21102591
- HAVCR2: susceptibility, IAGP PMID:22472081
- CRABP1: EXP from CTD PMID:16254461
- CD44: disease progression, IEP PMID:12833185 | severity, IEP PMID:17284111
- IGF1R: ISO PMID:17952403
- CA9: IDA PMID:11506497; IDA PMID:12883698; IEP PMID:12966427 | disease progression, IEP PMID:18464292
- PDCD1: disease progression, IEP PMID:17363529
- SFRP2: EXP from CTD PMID:18404682
- ST14: IEP PMID:16501837
- FGFR1: disease progression, IEP PMID:25900027
- CTNNB1: IAGP from ClinVar | disease progression, IEP PMID:11831984; IEP PMID:15330191
- IGFBP7 (insulin like growth factor binding protein 7): ISO PMID:10854235
- GSTM1: EXP from CTD PMID:18566013 | susceptibility, IAGP PMID:14504370
- CAD: ISO PMID:7053379
- KRT32: EXP from CTD PMID:23797736
- MUC4: EXP from CTD PMID:23797736
- PRCC: EXP from CTD
- CSMD3: EXP from CTD PMID:22138691
- CAT: EXP from CTD PMID:39294077
- MLH1: IEP PMID:16426918
- KCNH1: IEP PMID:18777199
- COL3A1: IAGP from ClinVar PMID:25741868
- AHNAK: EXP from CTD PMID:22138691
- POMC: EXP from CTD PMID:2844640
- CAPG: EXP from CTD PMID:15108329
- SMAD4 (SMAD family member 4): severity, IEP PMID:11332076
- BIRC3: IEP PMID:17154176
- CTNNA1: disease progression, IEP PMID:9355975
- SYNE2: EXP from CTD PMID:22138691
- MTOR: EXP from CTD PMID:23797736; IAGP from ClinVar PMID:22729223; IEP PMID:21881486
- C4B: disease progression, IAGP PMID:19150565
- COMT: susceptibility, IAGP PMID:17220335
- GHRH: IMP PMID:10962030
- COMETT: IAGP from ClinVar
- TAGLN2: EXP from CTD PMID:15108329
- RYR1: EXP from CTD PMID:22138691
- ACY1: EXP from CTD PMID:15108329
- FAAH2: EXP from CTD PMID:25401301
- TYMP: IEP PMID:16861722 | severity, IEP PMID:12614261
- PFAS: IEP PMID:6722784
- RELA: EXP from CTD PMID:18089796; IEP PMID:12663495; IMP PMID:17290398
- SETD2: EXP from CTD PMID:22138691; TAS PMID:21654818
- TXNIP (thioredoxin interacting protein): ISO PMID:15834431
- WIF1: IDA PMID:17145819
- JUP: IDA PMID:15701841; IEP PMID:9891472
- MUC1: disease progression, IEP PMID:10390012
- EBAG9: disease progression, ISO PMID:15867365
- MMP9: IEP PMID:18035688
- L1CAM: EXP from CTD PMID:21097529
- KANK1: IEP PMID:12133830
- ANXA1 (annexin A1): ISO PMID:14587099
- APAF1: EXP from CTD PMID:17133271
- MSH2: IEP PMID:16426918
- GRB7: EXP from CTD PMID:23797736
- ZNF804A: EXP from CTD PMID:22138691
- KDM4C: IAGP PMID:22483639
- FLCN: EXP from CTD PMID:12204536; IAGP from OMIM; ISO PMID:14769940 | treatment, ISO PMID:16369488
- CYP1A1 (cytochrome P450 family 1 subfamily A member 1): IAGP PMID:22296350; IEP PMID:9631944; ISO PMID:11115552
- LMAN2L: EXP from CTD PMID:23797736
- MANF: susceptibility, IAGP PMID:8649854
- FHIT: IAGP PMID:17539022; IEP PMID:10530564
- CTSD: EXP from CTD PMID:15108329
- NRP1: disease progression, IEP PMID:31880322
- ALAD: EXP from CTD PMID:21799727
- ARNT: treatment, IAGP PMID:27595394
- SPINK1: IEP PMID:10508484 | disease progression, IEP PMID:11176522
- MGP: disease progression, IEP PMID:1399132
- CPQ: EXP from CTD PMID:25401301
- PPAT: ISO PMID:476627
- AFP: IEP PMID:1714107
- VWF: disease progression, IEP PMID:21953673
- CD40: treatment, ISO PMID:12594303; ISO PMID:15282531; ISO PMID:20426873
- KRAS: IEP PMID:11851621
- BAP1: EXP from CTD PMID:22138691
- MYC: IEP PMID:21982273; ISO PMID:18055543
- MMP3: IAGP PMID:15319295; IAGP PMID:19551141
- KLK6: IEP PMID:16340244
- APC (APC regulator of Wnt signaling pathway): disease progression, IAGP PMID:10426194 | onset, ISO PMID:16116480 | severity, IAGP PMID:15203750
- PDGFRA (platelet derived growth factor receptor alpha): disease progression, IEP PMID:12866380
- APRT: EXP from CTD PMID:15108329
- TIMP1: disease progression, IEP PMID:11595703
- PBRM1: EXP from CTD PMID:22138691; IAGP from OMIM; TAS PMID:21654818
- CDKN2A: IDA PMID:15232742; IDA PMID:17201148; ISO PMID:11839561
- SHANK1: EXP from CTD PMID:22138691
- GSTP1 (glutathione S-transferase pi 1): EXP from CTD PMID:15108329; IEP PMID:20464042
- HSPB1 (heat shock protein family B (small) member 1): EXP from CTD PMID:15108329
- SFRP1: IEP PMID:20420713
- TFE3: EXP from CTD; IAGP PMID:12917640; IAGP from ClinVar PMID:25741868
- CTSB: EXP from CTD PMID:15108329
- BSG: EXP from CTD PMID:36574092 | disease progression, IEP PMID:17021824
- ADIPOQ: EXP from CTD PMID:29723618
- PVALB: EXP from CTD PMID:16927643
- PMEPA1: IEP PMID:11568975
- PDHB: EXP from CTD PMID:25401301
- THRB: IAGP PMID:11756220
- IL13: EXP from CTD PMID:22317767
- ERBB4: IEP PMID:15360049
- PGF: disease progression, IEP PMID:14981951
- SDHD: TAS PMID:21771581
- BMP6: IEP PMID:20016212
- IL6R: EXP from CTD PMID:7834629
- TERC: IEP PMID:11156238
- AP5M1: EXP from CTD PMID:23797736
- ALDH1A1: EXP from CTD PMID:15108329
- SDHB: IAGP from ClinVar PMID:18728283; IAGP from ClinVar PMID:25741868; TAS PMID:21771581
- CTLA4: IAGP PMID:17678726
- CNN2: EXP from CTD PMID:15108329
- SCARB1: EXP from CTD PMID:21131975
- CDK4: IEP PMID:15991006
- CDC14B: severity, IEP PMID:24619757
- VDR: IEA from GAD PMID:15118671
- CCND3 (cyclin D3): disease progression, IEP PMID:18679818
- TGFB1: IDA PMID:25499257; IEP PMID:26749573 | disease progression, IEP PMID:26631499
- GSTT1: EXP from CTD PMID:18566013 | susceptibility, IAGP PMID:14504370
- ADGRB1: severity, IEP PMID:21511296
- RPL14: EXP from CTD PMID:23797736
- AKAP13: EXP from CTD PMID:22138691
- CDKN2B: ISO PMID:10391689
- RB1 (RB transcriptional corepressor 1): disease progression, IEP PMID:11549509
- KDM5C: EXP from CTD PMID:22138691
- TNFRSF1B: IEP PMID:20566746
- M6PR: EXP from CTD PMID:23797736
- OR4C13: EXP from CTD PMID:23797736
- ANXA2: ISO PMID:14587099
- CCNB1 (cyclin B1): disease progression, IEP PMID:16557593
- PRAME: EXP from CTD PMID:16179254
- BIK: IEP PMID:16322756
- FMN2: EXP from CTD PMID:22138691
- BAD: IEP PMID:15851405
- ASB15: EXP from CTD PMID:22138691
- VEGFC: IEP PMID:19500329
- ELOC: EXP from CTD PMID:23797736
- EGLN1: IDA PMID:20978146
- SOD2: EXP from CTD PMID:15108329
- PGK1: EXP from CTD PMID:15108329
- PEBP1 (phosphatidylethanolamine binding protein 1): EXP from CTD PMID:25329396
- AKT1: IEP PMID:17681738
- TGM2: EXP from CTD PMID:15108329
- FTO: treatment, IMP PMID:30648791
- TET2: EXP from CTD PMID:23797736
- NFE2L2: IAGP from ClinVar PMID:26619011
- CAPZA2: IAGP from ClinVar PMID:28492532
- CCND1: IAGP PMID:15538282; IEP PMID:17924468
- BIRC2: disease progression, IEP PMID:17154176
- VEGFA: disease progression, IEP PMID:19755989
- INPP4B: EXP from CTD PMID:29415082
- FLT1: EXP from CTD PMID:16596207; IEP PMID:11846206; IEP PMID:18566400
- RNF139: EXP from CTD; IAGP from OMIM; IAGP PMID:17539022; 1 more
- CCNE1: IEP PMID:17726548
- FPGT: EXP from CTD PMID:23797736
- HNF1A: EXP from CTD; IAGP from OMIM
- C4A: disease progression, IAGP PMID:19150565
- CDH1: disease progression, IDA PMID:17906660 | onset, IAGP PMID:15203750
- VHL: EXP from CTD PMID:10340905; IAGP from ClinVar; IAGP from OMIM; 3 more
- MIR31: severity, IEP PMID:30597305
- WNT11: IEP PMID:11712081
- CDKN1B: IEP PMID:18425369 | disease progression, IEP PMID:17924468; IEP PMID:18495610
- CSF1R: IEP PMID:18592004; IMP PMID:22052465 | treatment, ISO PMID:32302573
- TLR9: severity, IEP PMID:21929816
- PDPN: disease progression, IEP PMID:18291512
- PDXDC1: EXP from CTD PMID:25401301
- MLLT10: EXP from CTD PMID:23797736
- KEAP1: EXP from CTD PMID:23797736
- NR3C1: severity, IEP PMID:21531004 | treatment, IDA PMID:18181043
- SPTBN4: EXP from CTD PMID:22138691
- LOC129999180: IAGP from ClinVar PMID:28492532
- PLAU: severity, IEP PMID:20544684
- TFRC: IEP PMID:12394762; IEP PMID:8050820
- ALOX5: EXP from CTD PMID:30258081
- ALK: EXP from CTD PMID:22743654
- EGLN2: IDA PMID:20978146
- LRRK2: EXP from CTD PMID:22138691
- ANGPT1: severity, IEP PMID:17505508
- FASLG: ISO PMID:11435457; ISO PMID:17641033
- TNF: IEP PMID:19904265; IMP PMID:19384924
- BTG2: IEP PMID:14996721
- SMARCC1: disease progression, IEP PMID:33532313
- SKP2 (S-phase kinase associated protein 2): disease progression, IEP PMID:18922157
- PIK3CA: EXP from CTD PMID:23797736; IAGP from ClinVar PMID:15016963; IAGP from ClinVar PMID:22729224; 2 more
- FGF2: disease progression, IEP PMID:1718278
- GJB1: EXP from CTD PMID:18264126
- VMO1: EXP from CTD PMID:23797736
- LRP1B: EXP from CTD PMID:22138691
- CRADD: EXP from CTD PMID:20208132
- MAPK1 (mitogen-activated protein kinase 1): susceptibility, IAGP PMID:22517515
- NAV3: EXP from CTD PMID:22138691
- TNFRSF1A: IEP PMID:7912320
- AURKA: IEP PMID:17349527
- BCHE: EXP from CTD PMID:18482720
- NDRG1: EXP from CTD PMID:15108329
- TSC1 (TSC complex subunit 1): EXP from CTD PMID:22138691
- KIT: IAGP PMID:15073597; IEP PMID:15780567
- TSC2: ISO PMID:10029074; ISO PMID:10096549 | treatment, ISO PMID:18695678
- MSGN1: EXP from CTD PMID:23797736
- LOC111674476: IAGP from ClinVar PMID:28492532
- CXCR2: ISO PMID:16210641
- LNPEP: IEP PMID:17692401
- ANG: IEP PMID:18808740
- BMP4 (bone morphogenetic protein 4): severity, IEP PMID:17644140
- FH: IAGP from ClinVar PMID:12772087; TAS PMID:17211469
- JUN: IEP PMID:16006965
- SLC49A4 (solute carrier family 49 member 4): susceptibility, IAGP PMID:11912179
- MMP1 (matrix metallopeptidase 1): susceptibility, IAGP PMID:12845675
- STAT3: IAGP PMID:17602083 | disease progression, IEP PMID:12131365
- BMP7: disease progression, IEP PMID:17644140
- UNC5C: EXP from CTD PMID:21600761
- KCNMA1: EXP from CTD PMID:23797736
- FN1: severity, IEP PMID:20860816
- IFNA2: EXP from CTD PMID:8886046
- KDR: ISO PMID:17332933; ISO PMID:17653245 | treatment, ISO PMID:16763608
- BIRC7: EXP from CTD PMID:17437058
- MOK: IEP PMID:15900605
- EGLN3 (egl-9 family hypoxia inducible factor 3): IDA PMID:20676679
- HLA-DRB1: disease progression, IAGP PMID:12771724 | susceptibility, IAGP PMID:10895068; IAGP PMID:9044854
- BIRC5: EXP from CTD PMID:16188142; IEP PMID:12115583 | disease progression, IEP PMID:17363528
- TIMP2: IEP PMID:18035688 | disease progression, IEP PMID:17572184
- COL4A1: IAGP from ClinVar PMID:25741868
- HNF1B: EXP from CTD PMID:39887605; IAGP from OMIM
- CASP3: IEP PMID:17513560
- IL1RN: IDA PMID:17031403
- KDM6B (lysine demethylase 6B): IEP PMID:23057811
- GSR: IEP PMID:18312938
- MMP2: IEP PMID:18035688 | disease progression, IEP PMID:17572184
- ERBB2: EXP from CTD PMID:10897039; IDA PMID:17296437; IEP PMID:15360049
- PDGFRB: IEP PMID:16865223; IMP PMID:15994946
- TIMP3: IEP PMID:11576837
- PIK3R1: disease progression, IEP PMID:25757764
- GPX1: EXP from CTD PMID:39294077
- RASSF1: IDA PMID:17645803; TAS PMID:12222680
- BCL2L1: IEP PMID:12025227
- YIPF3: EXP from CTD PMID:23797736
- FAS (Fas cell surface death receptor): IAGP PMID:12460460; IEP PMID:10654915; IEP PMID:17031406; 1 more
- ANXA4: EXP from CTD PMID:15108329
- CD46: IEP PMID:10744069
- TNFSF10: EXP from CTD PMID:20403343
- LEP: resistance, IEP PMID:19278051
- IGFBP3: IEP PMID:18076934
- THRA (thyroid hormone receptor alpha): IAGP PMID:11756220
- KRT8: EXP from CTD PMID:15108329
- DNHD1: EXP from CTD PMID:23797736
- INSR: IEP PMID:15753986
- TP73: IAGP PMID:9796703
- IL2: IDA PMID:21812652
- AKT3: susceptibility, IAGP PMID:23378641
- FRS2: disease progression, IEP PMID:25900027
- AGTR1 (angiotensin II receptor type 1): severity, IEP PMID:21102591
- ZNF536: EXP from CTD PMID:23797736
- PNKD: EXP from CTD PMID:25401301
- NME1: disease progression, IEP PMID:9663430
- HAVCR1 (hepatitis A virus cellular receptor 1): disease progression, IEP PMID:23352434
- LDHB: EXP from CTD PMID:15108329
- CRYAB: EXP from CTD PMID:15108329
- TP53: EXP from CTD PMID:17275163; IAGP from ClinVar PMID:10432928; IAGP from ClinVar PMID:10589545; 10 more | disease progression, IEP PMID:17094408
- EPAS1 (endothelial PAS domain protein 1): EXP from CTD PMID:21131975; ISO PMID:12750296
- HIF1A: disease progression, IEP PMID:19302703
- KDM6A: IEP PMID:23057811; TAS PMID:21654818
- SMAD2: severity, IEP PMID:11332076
- CARD11: EXP from CTD PMID:22138691
- MITF: EXP from CTD PMID:22012259; IAGP from ClinVar PMID:24033266
- ABCB1: IAGP PMID:12089380 | disease progression, IEP PMID:17177989
- XIAP: disease progression, IEP PMID:17332931
- CASP2: EXP from CTD PMID:20208132
- CUL7: EXP from CTD PMID:22138691
- ZNF765: EXP from CTD PMID:25401301
- MTHFR: susceptibility, IAGP PMID:18098291
- PTEN: EXP from CTD PMID:25401301; IAGP from ClinVar PMID:10866302; IEP PMID:17681738; 2 more | disease progression, IEP PMID:15821467
- NLRP12 (NLR family pyrin domain containing 12): EXP from CTD PMID:23797736
- IL4R (interleukin 4 receptor): EXP from CTD PMID:22317767 | disease progression, IAGP PMID:12171893 | susceptibility, IAGP PMID:22317767
- EEF2: EXP from CTD PMID:15108329
- PCNA: severity, IEP PMID:11369057
- PTGS1: ISO PMID:12708469
- LTF: IDA PMID:23201854
- CRP: disease progression, IEP PMID:22958305
- HOXB13: disease progression, IDA PMID:16278676
- HARS1: EXP from CTD PMID:15108329
- EGFR: IEP PMID:18467719
- ALOX12B: EXP from CTD PMID:30258081
- ALOX12: IEP PMID:14654968
- FAM111B: EXP from CTD PMID:22138691
- BTG3: EXP from CTD PMID:19221000
- MAP2K1: IDA PMID:18172299; IEP PMID:7664295
- BAK1: severity, IEP PMID:9894249
- CAV1: disease progression, IEP PMID:15247769
- MET (MET proto-oncogene, receptor tyrosine kinase): EXP from CTD PMID:25401301; IAGP from ClinVar; IAGP from ClinVar PMID:10327054; 16 more
- DLL4 (delta like canonical Notch ligand 4): treatment, IEP PMID:25618828
- ABCG2: susceptibility, IAGP PMID:15906349
- OGG1: EXP from CTD; IAGP from ClinVar; IAGP from OMIM; 2 more
- TIMP4: IEP PMID:11576837
- TNFRSF10A: IEP PMID:16865223; IMP PMID:17184908
- SLC5A3: EXP from CTD PMID:25401301
- IL6: EXP from CTD PMID:7834629
- XRCC1: susceptibility, IAGP PMID:16510122
- SPARC: IEP PMID:11679940
- CDK2 (cyclin dependent kinase 2): IMP PMID:16740772
- TERT: IEP PMID:18250061
- ACHE: EXP from CTD PMID:18482720
- PSMB9: IAGP PMID:11788900
- HSPA9: EXP from CTD PMID:15108329
- PLD2: IEP PMID:11185526
- NNMT: IEP PMID:15682440; IEP PMID:17070307
- SLC2A1 (solute carrier family 2 member 1): EXP from CTD PMID:7921415
- BCL2 (BCL2 apoptosis regulator): IMP PMID:18283311 | disease progression, IEP PMID:17482919
- ST7-AS1: IAGP from ClinVar PMID:28492532

Shown not to apply (2):
- CYP1A1 : no association, IAGP PMID:22000673
- MMP1 : no association, IAGP PMID:17980059
